Gene list: c1qc
Organism: Homo sapiens
Source: Harmonizome dataset GeneRIF Biological Term Annotations
Set type: biological term
Association: gene-biological term associations from literature-supported statements describing functions of genes
Measurement: association by literature curation
complement component 1, q subcomponent, C chain. This gene encodes a major constituent of the human complement subcomponent C1q. C1q associates with C1r and C1s in order to yield the first component of the serum complement system. A deficiency in C1q has been associated with lupus erythematosus and glomerulonephritis. C1q is composed of 18 polypeptide chains: six A-chains, six B-chains, and six C-chains. Each chain contains a collagen-like region located near the N-terminus, and a C-terminal globular region. The A-, B-, and C-chains are arranged in the order A-C-B on chromosome 1. This gene encodes the C-chain polypeptide of human complement subcomponent C1q. Alternatively spliced transcript variants that encode the same protein have been found for this gene. [provided by RefSeq, Jul 2008] (NCBI Entrez Gene Database, 714)

Genes (3):
C1QA C1QB C1QC
